# NKRF (NFKB repressing factor)

Organism: Homo sapiens
Source: ChEA3 tissue library, endocrine glands
Content: genes co-expressed with the factor in samples of this tissue

Co-expressed genes (300):
PPP3R1, SF3A3, AIDA, FAF2, POLR3G, KPNB1, USP7, DDX21, MTMR2, TAF4, NSUN2, SERBP1, DERL1, NOL6, FTSJ3, SERPINB8, TPD52L2, TXLNG, DARS2, RFK, RAB35, CUL4B, CCT4, SRSF1, IPO7,
MAPRE1, UBTD2, MAP3K7, RAI14, NCBP2, CSGALNACT2, BNC1, RBM22, RCC2, FTSJ1, NUP188, EIF3B, SACK1D, TOX2, PLK2, FGF2, SMIM13, G3BP1, MSANTD3, VAMP7, ANKRD33B, RIPK2, VARS1, ZFP69B, FJX1,
XRN2, TENT4A, PATL1, PIAS3, NSMAF, SEPTIN10, HNRNPAB, LSM14B, COPS2, NCAPD2, SPINDOC, TMEM201, SLC1A5, CNIH2, ARAP3, SUPT16H, SOCS6, ACTR5, KPNA3, NOLC1, TRIM28, ZFP91, U2AF2, NRAS, SEC61A1,
POPDC3, SMC3, MED1, GEMIN5, LINC02693, PSMD3, SLCO4A1, ZNF668, IKBIP, RACGAP1, EIF2A, NIPA1, MTFR2, ENTPD7, TGM2, JPT2, COMMD5, EPHA2, BCL9L, ZNF598, UBTD1, HSPA8, IPO4, NPM1, ARCN1,
LRRC59, AHCTF1, RAD23B, ARMC1, FLNA, POLR2B, ZBTB26, PRDM10, PLAA, LYPD6, TIGD2, SDAD1, AP2B1, ACTR2, DESI2, RPUSD1, ARHGAP23, RAD54B, UBE2E1, SLAIN2, BASP1, TIPRL, ZFR, IL12A, PAPOLA,
RRAS2, PSMD2, HCN2, CYP2J2, CSE1L, USP14, NELFB, UCN2, TCP1, TOR1B, FEN1, STRAP, MPZL1, PAK2, DDX18, ENO1, FASTKD5, MGAT5B, KCMF1, TARS1, RP11-1166P10.1, PKM, MTRR, FIGNL1, ASAP1,
XPOT, MCMBP, FOSL1, CIP2A, CBX4, USP32P3, ZBTB12, LRP12, PABPC1, DNMT3B, SLC7A1, MPP3, PPM1G, SRPK1, SERTAD2, S1PR5, SLC36A4, DHX9, NECTIN1, SSR3, PPP2R5D, C12orf75, CWC22, PTGES3, PHLDA2,
TAF5L, NONO, CDC25B, ULBP1, RP11-564D11.3, USP1, ATAD3A, EIF2B5, HSP90AB1, METAP1, GDI1, PMAIP1, GPR176, UBQLN1, DIS3, PANX1, ULBP2, DHX34, SACS, PREP, SZRD1, SLCO1B3, FXR1, CLIC4, EHD1,
CORO1C, ALYREF, ZNF296, CUL2, TUBB, ADORA2B, SMARCD1, ETF1, ACLY, TOMM40L, BRAP, SYMPK, ACTN1, UAP1, JADE3, URB2, RAB14, FAM120A, TFAM, RAD21, AC004231.7, NARS1, PPP1CC, TRAM2, SLC35B2,
BPNT2, ALPK2, NDC1, ELK3, HDGF, G6PD, CARM1, LUZP1, RBBP8, XRCC6, MTMR1, RP11-697E2.6, OTUD3, CHD1L, HEATR1, BICD2, YBX1, COPB2, SKA3, YTHDF1, KHSRP, MAK16, METTL4, CEP55, CATSPERQ,
PTDSS1, CPNE7, SATB2, TUBA1C, ZDHHC5, MYO1B, SEC16A, CDC23, HSP90AA1, SEPTIN11, FKBP15, TRIM25, ERCC2, DNAJC11, MRTO4, DYNC1LI1, ADAMTS3, PSMD12, TSLIG3B, CTD-2010I16.1, B4GALNT1, CDCP1, HS3ST3A1, TFDP1, PTPN1,
FOXO3B, IPO11, CDCA5, OSBPL8, BZW1P2, AC093616.4, GLO1, TRIM62, AC108463.2, AC008522.1, ANLN, LRFN4, ZMYND19, HNRNPA1P16, SH3KBP1, VAMP3, SMAD3, TOR4A, STAC, BUD13, CDCA8, SERPINB7, RP11-603B24.2, S100A16, ZNF281
